positive regulation of innate immune response (GO:0045089)
Rattus norvegicus, miEAA, GO Annotations indirect mature

microRNAs (5):
- rno-miR-103-3p
- rno-miR-107-3p
- rno-miR-141-3p
- rno-miR-19b-3p
- rno-miR-29b-3p
